Organism: Homo sapiens
Source: Harmonizome dataset HMDB Metabolites of Enzymes
Set type: metabolite
Association: protein-metabolite associations by manual literature curation
Measurement: association by literature curation

Genes (64):
A4GALT, ABCA7, ACER1, ACER2, ASAH1, ASAH2, ASAH2B, B3GALT5, B3GNT5, B4GALNT1, B4GALT6, CD1A, CD1B, CD1C, CD1D, CD1E, CERS1, CERS5, CERT1, CPTP, ENPP7, GALC, GBA1, GBA2, GBGT1,
GLTP, GLTPD2, GM2A, GPAA1, HEXA, HEXB, KLRB1, LBP, NEU1, NPC2, PIGA, PIGB, PIGC, PIGF, PIGG, PIGH, PIGK, PIGL, PIGM, PIGN, PIGO, PIGP, PIGQ, PIGS, PIGT,
PIGU, PIGV, PIGW, PIGX, PIGY, PIGZ, PLEKHA8, PLEKHA8P1, SMPD1, SMPD2, SMPD3, SMPD4, ST3GAL5, UGCG

Gene set: Lactosylceramide (d18:1/18:0)
Link: http://www.hmdb.ca/metabolites/HMDB11591
